congenital myopathy 2C
Homo sapiens, Alliance of Genome Resources disease annotations

A congenital myopathy that is characterized by severe congenital weakness usually resulting in death from respiratory failure in the first year or so of life and that has material basis in heterozygous mutation in the ACTA1 gene on chromosome 1q42. Heterozygous mutation in the ACTA1 gene can also cause autosomal dominant typical congenital myopathy-2A (CMYP2A). Biallelic mutation in the ACTA1 gene causes autosomal recessive severe infantile congenital myopathy-2B (CMYP2B).

Identifier: DOID:0081340
Synonyms: autosomal dominant severe infantile congenital myopathy 2C; CMYO2C; CMYP2C
Parent terms: is a autosomal dominant disease; is a congenital myopathy
Evidence codes: IAGP association of genotype and phenotype

Associated genes (1):
- ACTA1 (actin alpha 1, skeletal muscle): implicated, IAGP
